Organism: Homo sapiens
Source: Gene Ontology annotations
Aspect: biological process
Evidence codes: IDA direct assay

Genes annotated directly (1):
- ACER1: involved in, IDA PMID:17713573

Further genes annotated to more specific terms (3):
- ICMT (isoprenylcysteine carboxyl methyltransferase)
- INSRR (insulin receptor related receptor)
- KCNK4 (potassium two pore domain channel subfamily K member 4)

GO term: response to alkaline pH
Any process that results in a change in state or activity of a cell or an organism (in terms of movement, secretion, enzyme production, gene expression, etc.) as a result of a pH stimulus with pH > 7. pH is a measure of the acidity or basicity of an aqueous solution.
Identifier: GO:0010446
Synonyms: response to basic pH
Parent terms: is a response to pH
Child terms with annotated genes: cellular response to alkaline pH (3)
